Organism: Mus musculus
Source: Gene Ontology annotations
Aspect: biological process
Evidence codes: IMP mutant phenotype

Genes annotated directly (1):
- Slc40a1 (solute carrier family 40 (iron-regulated transporter), member 1): acts upstream of or within, IMP (results in formation of spleen trabeculum) PMID:15342464

GO term: spleen trabecula formation
The process of creating a trabecula in the spleen. A trabecula is a tissue element in the form of a small beam, strut or rod.
Identifier: GO:0060345
Synonyms: spleen trabeculation
Parent terms: is a trabecula formation; part of spleen development
